# GOBP_MITOCHONDRIAL_CALCIUM_ION_HOMEOSTASIS

Organism: Homo sapiens
Source: MSigDB 2026.2.Hs, GO biological process

mitochondrial calcium ion homeostasis

Members (22):
AFG3L2, ANXA6, ATP2A1, BNIP3, C19orf12, FATE1, LETM1, MAIP1, MCU, MCUB, MCUR1, MICU1, MICU2, MICU3, PDZD8, RAP1GDS1, SLC25A23, SLC25A27, SLC8A3, SLC8B1, SMDT1, TGM2

Exact source: GO:0051560
